Organism: Homo sapiens
Source: Harmonizome dataset TargetScan Predicted Nonconserved microRNA Targets
Set type: microRNA
Association: target gene-microRNA associations predicted using nonconserved miRNA seed sequences
Measurement: association by computational motif search

Genes (492):
ZNF483, PTCHD4, ZFAND1, GTPBP6, SYNPR, RMDN3, DCLK3, FDFT1, GPD1L, ZNF618, CCDC120, ZNF398, HDLBP, ADGRA1, VIT, EEF1AKMT3, UBXN8, ST8SIA4, IRX5, SLC25A24, UGT2A3, CAMK2D, UGT2B17, ZNF766, MYL1,
RGS17, IKBIP, MTRNR2L3, SGCB, GCFC2, RAB27B, CREBRF, SETBP1, MTTP, SLC35F5, TPT1, APOH, RBM47, PPM1D, STPG4, CXCR6, FOXA1, CCSAP, ZKSCAN1, ATP9A, PHF7, BTN2A1, LEMD3, VPS28, ZNF112,
HSDL2, EDN1, ISOC1, ACLY, FAABTP, BTN2A2, HSPA8, LATS2, CLIC4, LAX1, SH3TC2, IL17A, IFT38, IPO11, PRLR, MAPRE3, SLCO1A2, PIGV, ACSL5, SIRT3, AKAP6, PNP, ZNF746, AADACL3, SKAP1,
SNRNP25, GJD3, ZNF37A, AGBL2, MAN2B2, KIF1B, SLC25A21, MCM3, AK9, CACNG3, PIM2, CDC20B, PHACTR4, DTNA, SMIM12, INHBA, HECTD2, FCRL5, PRUNE2, JADE1, KREMEN1, LRRC59, NRAS, NF1, AKT2,
ANKRD22, PHACTR1, C15orf61, BRCA2, SLC25A4, VENTX, RABIF, CYBB, CAB39L, PRKN, LVRN, FAM110B, TM6SF2, ZNF347, NAPG, ABHD14B, SBK1, TNFSF14, CST9L, KCTD7, PTPRK, SPTLC1, TSPOAP1, SLITRK1, UNC13A,
CDK1, FGF11, TIFAB, LOC653486, GYS2, SYBU, SCGB1C1, ADD2, BAIAP2L1, ATAD1, THSD7B, PCP4L1, NKAP, SERPINA1, STAT5A, HCN4, APP, MYL9, SLC22A6, FAM8A1, ZNF365, KCNH5, ZNF233, BCL7B, GPR88,
SFXN2, C1GALT1C1, TMEM221, FNDC9, SPOCK2, CLRN1, PCP4, MAZ, KIRREL1, TMEM212, CYYR1, C4orf46, SERBP1, NCAPH, CEP57, SLC22A12, SAMD11, VGLL3, PATE3, COL4A3, RIC8A, CNIH3, CADM4, MSR1, ECHDC3,
POU2F1, PROK2, TMEM200A, BCOR, PRR23A, SRI, LMO2, CARINH, SLC20A2, KIR3DS1, CHID1, KBTBD3, IL6ST, DNMT3A, SV2A, KCNMA1, DAZL, KRT25, SLC25A34, ZNF28, CRTAP, CNST, RFWD3, STK26, RPS6KL1,
TNNT2, ANKRD13C, RGS7BP, DISC1, ATP11A, PIP5K1B, F8, DZANK1, MED23, CALML4, EFNA5, SAP130, MLXIP, PHF11, LRRC10, TMEM185B, ZNF473, TP53RK, ZNF697, GJB3, AHCYL1, TBX18, TRIOBP, ABCC4, ZNF689,
TRAF7, DLAT, ZSCAN12, ARMC1, P2RY2, ZNF704, EPHX3, S1PR3, SLC25A22, GLMP, PSMA4, KLHL4, PHTF2, ACAD9, MYO15A, NLGN4X, SLC25A23, CFAP410, BIN2, PLXDC1, SLC5A7, TIPARP, SYT7, HPCAL4, AFF2,
FGB, TMEM216, REPS1, LDB2, BZW2, SPNS2, BID, ZNF548, TUT7, CYP7A1, IL33R, ANK2, ALDH9A1, GABARAPL1, PCMT1, CCR7, PTPRD, MIER1, MAGEA11, MALT1, SBF2, LRRC61, ZKSCAN8, PAX3, ERVV-1,
SPAG6, ZNF800, LIX1, GALNT16, DLG1, TMEM254, ARHGAP27, ATP2B3, DBX2, TUBGCP4, TBC1D20, RYBP, PLGLB2, MAP7D2, PARG, LMNB2, KAZN, PLGLB1, FUT4, PUM2, IFFO2, HSF2, SLC16A1, CCN3, UBASH3A,
GIMAP4, SNX21, PARP12, GAPT, BMP4, FCRL3, SACM1L, ZFHX2, BTBD6, KMT5B, AKR1D1, IRX2, MS4A2, NUDCD1, TET1, IQGAP1, RPL36A, FAM169A, GIPR, C20orf202, NFASC, ZNF19, L1CAM, FOXK2, CCK,
CEP164, RAG1, GLS2, TNFRSF19, PDE6A, PACSIN3, CLDN22, CRB1, IGF2, GRIP2, SLC16A2, TRIB3, RAB6D, SLC10A7, NWD2, C12orf43, SASH1, CLK2, FAM135B, ABHD6, SELENBP1, COTL1, CKAP2, RTN3, PDP2,
VCF2, FOXS1, FKBP1B, LANCL1, ATP7B, BLOC1S5, ARPC5, TRARG1, LOC253044, FXYD3, UQCR10, CDS1, GALK2, TLN2, EEF2K, TAB1, STK32A, HUNK, REEP3, PSMF1, TMEM101, IL31RA, WWP2, POTEM, BCL2L11,
TES, PEMT, TMLHE, ITGA5, NIN, KIAA0040, TRIM44, LPIN1, LINC03042, SH3BP5, XKR7, EVL, SLC13A5, ARB2A, GCN1, P2RY13, PPP1R26, ITGAM, CSRNP3, RPRD1A, AEBP2, ANKS1B, NUP58, NCAM1, SLC37A1,
PLAC4, ZNF587, PRDM9, PPME1, UBR2, ELOA, ATP6V0D2, RTN4, RALGAPA2, DTX3L, BAAT, SARS1, RRAGB, ZSCAN20, SESTD1, PLP1, ENSA, ARHGEF26, PPP4R3A, RSPO1, ENAM, NHEJ1, LOC100132146, FCGR2A, SHOC2,
ZC3H18, NUP98, DLGAP1, CCDC8, PABPC4L, PARD3, SIX3, TNS4, PDZD2, CCL5, CXCL10, ZMYM2, FBLN1, RUBCN, FNDC3B, PELO, TMEM233, BICD1, PDE1C, LPAR5, OLFML2A, DMTF1, RNF135, TNFSF13B, HOXB9,
RASSF3, ONECUT2, ARID3A, RAP1GDS1, SPTLC2, IRAG1, PDE6B, FNDC7, OTUD3, PKP4, LRRTM2, ADCK5, GK, PBLD, IFITM1, KCNS1, SLC2A10, A1CF, GSTM4, TCEAL1, SHISA9, ST3GAL1, HLA-DRB4, CD177, KRTAP5-11,
C1orf116, NUDT11, CDCA7L, VPS4B, SYT17, MROH6, TTLL2, ZNF792, CCR3, MUC13, CEP55, TMEM123, DRD1, LYRM1, KCTD20, NRBP2, KCNC3

Gene list: hsa-miR-147
Link: http://www.targetscan.org/cgi-bin/targetscan/vert_70/targetscan.cgi?mirg=hsa-miR-147
